Relations of Homo sapiens CHRNA3 in curated interaction databases, through Pathway Commons

CHRNA3 interacts with APOL2 (IntAct/BioGRID) [PMID 28514442, 33961781]; C1QL4 (IntAct/BioGRID) [PMID 28514442]; CHRNA5 (IntAct) [PMID 8663494]; CHRNB2 (IntAct/BioGRID) [PMID 8663494, 26801076, 33961781]; CHRNB4 (HPRD) [PMID 1725184]; CLGN (BioGRID) [PMID 33961781]; CLRN2 (BioGRID) [PMID 33961781]; CNNM1 (IntAct/BioGRID) [PMID 28514442, 33961781]; DIPK1A (IntAct/BioGRID) [PMID 28514442, 33961781]; DOC2B (BioGRID) [PMID 33961781]; DSE (IntAct/BioGRID) [PMID 28514442, 33961781]; EDA (IntAct/BioGRID) [PMID 28514442, 33961781]; ENTPD7 (IntAct/BioGRID) [PMID 28514442, 33961781]; EXTL2 (IntAct/BioGRID) [PMID 28514442]; FAM20B (IntAct/BioGRID) [PMID 28514442, 33961781]; FAR2 (IntAct/BioGRID) [PMID 28514442, 33961781]; GHDC (IntAct/BioGRID) [PMID 28514442, 33961781]; GLRB (IntAct/BioGRID) [PMID 28514442, 33961781]; GLT8D2 (IntAct/BioGRID) [PMID 28514442, 33961781]; GRAMD1A (IntAct/BioGRID) [PMID 28514442, 33961781]; HTR3A (IntAct/BioGRID) [PMID 28514442, 33961781]; ITPR2 (IntAct/BioGRID) [PMID 28514442, 33961781]; ITPR3 (IntAct/BioGRID) [PMID 28514442, 33961781]; KLC3 (BioGRID) [PMID 33961781]; LEMD2 (IntAct/BioGRID) [PMID 28514442, 33961781].
CHRNA3 interacts with LYNX1 (IntAct) [PMID 27460145, 27485575]; LYPD6 (IntAct) [PMID 27344019]; MFAP3 (IntAct/BioGRID) [PMID 28514442, 33961781]; MIB1 (IntAct/BioGRID) [PMID 28514442, 33961781]; P2RX2 (BioGRID) [PMID 26801076]; PLD6 (BioGRID) [PMID 33961781]; ST3GAL6 (IntAct/BioGRID) [PMID 28514442]; TMEM143 (IntAct/BioGRID) [PMID 28514442, 33961781]; TMEM219 (IntAct/BioGRID) [PMID 28514442, 33961781]; TMEM223 (IntAct/BioGRID) [PMID 28514442, 33961781]; TMEM231 (IntAct/BioGRID) [PMID 28514442, 33961781]; TMPPE (IntAct/BioGRID) [PMID 28514442, 33961781]; TPST2 (IntAct/BioGRID) [PMID 28514442, 33961781]; UBQLN1 (HPRD) [PMID 16091357].